# Human betaherpesvirus 6B putative dUTPase (gene: U45)

Organism: Homo sapiens
Source: Enrichr library Virus-Host PPI P-HIPSTer 2020
Set type: human proteins that interact, or are predicted to interact, with a virus or viral protein
Resource: http://phipster.org/

Genes (53):
ATXN3 APP ERVK-9 RB1 SUMO2 LILRB2 PSMD4 HSPA5 MYH9 EP300 SFN KIR3DS1 DUT EGFR GRK2 YWHAQ CDK1 MAPK3 HGS ELAVL1 CSNK2A2 STAT3 GRB2 YWHAB CDK4
ITGA4 EPS15 UIMC1 MAP3K1 RBL1 VCAM1 STK25 TTN CSNK2A1 PHKG2 BRCA1 PRKAA1 B2M YWHAG NPM1 YWHAZ TRIM28 TUBB RBL2 BAG3 SRC LILRB1 ARRB2 FN1 YWHAE
YWHAH STAT1 TP53
